Organism: Mus musculus
Source: UniBind robust binding sites
Method: ChIP-seq peaks with a well-placed motif match, within 1000 bases of a transcription start site; from most of the collection's experiments

Genes with a site, most supported first (32):
Jade2, Per1, Ppm1d, Mrpl45, Saysd1, Slc38a2, ENSMUSG00000118107, Map3k8, 4833419F23Rik, Gm50096, ENSMUSG00000043488, Neat1, ENSMUSG00000098986, Pgam1, Gm10801, Zmynd8, Txn1, Orc5, 6030443J06Rik, Depdc5, Slc6a6, Cd33, Gm44734, Gm45632, Setd1a,
Spef1l, Gm10722, Plscr4, Atp1b3, Csrnp1, ENSMUSG00000111639, Sat1

Transcription factor: Nfat5 (nuclear factor of activated T cells 5)
